Organism: Saccharomyces cerevisiae S288C
Source: Saccharomyces Genome Database phenotype annotations

Genes whose perturbation gives this phenotype (3):
- PPH3 (phosphoprotein phosphatase PP4 catalytic subunit PPH3): null, classical genetics, rapid accumulation of fully phosphorylated Rad53p after MMS treatment in asynchronous, or alpha fact PMID:17517611
- PSY2 (Psy2p): null, classical genetics, rapid accumulation of fully phosphorylated Rad53p after MMS treatment in asynchronous, or alpha fact PMID:17517611
- PSY4 (Psy4p): null, classical genetics, rapid accumulation of fully phosphorylated Rad53p after MMS treatment in asynchronous, or alpha fact PMID:17517611

Phenotype: protein/peptide modification: increased rate (methyl methanesulfonate)
Parent terms: is a protein/peptide modification: increased rate
